protein localization to plasma membrane
Homo sapiens, Gene Ontology annotations

A process in which a protein is transported to, or maintained in, a specific location in the plasma membrane.

Identifier: GO:0072659
Parent terms: is a protein localization to membrane; is a protein localization to cell periphery
Child terms with annotated genes: protein localization to T-tubule (1); Golgi to plasma membrane protein transport (31); maintenance of protein location in plasma membrane (2); endosome to plasma membrane protein transport (13); protein transport from ciliary membrane to plasma membrane (2)
Aspect: biological process
Evidence codes: IBA biological aspect of ancestor; IDA direct assay; IEA electronic annotation; IGI genetic interaction; IMP mutant phenotype; IPI physical interaction; ISS sequence or structural similarity; TAS traceable author statement

Genes annotated directly (99):
- PALS1 (protein associated with LIN7 1, MAGUK p55 family member): involved in, IBA; IEA
- RAMP1 (receptor activity modifying protein 1): involved in, IDA (has input CALCRL) PMID:10882736; IBA
- FLOT1 (flotillin 1): involved in, IMP (has input BACE1) PMID:24612608; IBA
- ZDHHC7 (zDHHC palmitoyltransferase 7): involved in, IDA PMID:22031296; IMP (part of androgen receptor signaling pathway) PMID:22031296; IMP (part of progesterone receptor signaling pathway) PMID:22031296; IBA
- NHERF1 (NHERF family PDZ scaffold protein 1): involved in, IMP (occurs in apical plasma membrane; has input EZR; happens during establishment of epithelial cell apical/basal polarity; happens during gland morphogenesis; results in morphogenesis of intestinal gland) PMID:24862762; IBA
- TTC7A (tetratricopeptide repeat domain 7A): involved in, IDA PMID:23229899; IBA
- HYCC1 (hyccin PI4KA lipid kinase complex subunit 1): involved in, IDA PMID:26571211; IBA
- STXBP1 (syntaxin binding protein 1): involved in, IDA PMID:17543282
- PIP5K1A (phosphatidylinositol-4-phosphate 5-kinase type 1 alpha): involved in, IMP PMID:20660631
- PRKAA1 (protein kinase AMP-activated catalytic subunit alpha 1): involved in, IDA PMID:40233740; IDA (part of negative regulation of ferroptosis) PMID:40233740
- DUOXA2 (dual oxidase maturation factor 2): involved in, IDA PMID:39126279
- SPTBN4 (spectrin beta, non-erythrocytic 4): involved in, ISS (occurs in peripheral nervous system; occurs in cerebral cortex)
- WDR24 (WD repeat domain 24): acts upstream of or within, IMP (has input AKT1) PMID:31915252
- BSG (basigin (Ok blood group)): acts upstream of or within, IMP (has input SLC16A12) PMID:29088427 | involved in, IDA PMID:27503893; IDA PMID:34625749; ISS; IEA
- ANK1 (ankyrin 1): involved in, IMP PMID:18768923; IBA
- ATP1B1 (ATPase Na+/K+ transporting subunit beta 1): involved in, IDA (has input ATP1A1) PMID:18522992
- TSPAN14 (tetraspanin 14): involved in, IMP (occurs in endothelial cell; occurs in umbilical vein; has input ADAM10; occurs in epithelial cell; has input ADAM10) PMID:23035126; IMP (has input ADAM10) PMID:23091066
- MRAP2 (melanocortin 2 receptor accessory protein 2): involved in, IDA (has input MC2R; part of positive regulation of adenylate cyclase-activating G protein-coupled receptor signaling pathway) PMID:19329486; IBA
- KAT2A (lysine acetyltransferase 2A): involved in, IDA (part of antiviral innate immune response; part of positive regulation of cGAS/STING signaling pathway) PMID:39694035
- SMURF1 (SMAD specific E3 ubiquitin protein ligase 1): involved in, IDA (has input SMAD7; part of negative regulation of transforming growth factor beta receptor signaling pathway) PMID:12151385; TAS PMID:22020285
- ROCK1 (Rho associated coiled-coil containing protein kinase 1): involved in, IGI with ROCK2 (occurs in microvascular endothelial cell; causally upstream of regulation of establishment of endothelial barrier; has input CLDN5; results in development of bicellular tight junction) PMID:25816133; IMP (occurs in microvascular endothelial cell; causally upstream of regulation of establishment of endothelial barrier; has input CLDN5; has input IKBKB; results in development of bicellular tight junction) PMID:25816133; IEA
- PKP2 (plakophilin 2): involved in, IMP (has input DSC2) PMID:23863954; IBA
- WNK3 (WNK lysine deficient protein kinase 3): involved in, IMP PMID:18768590
- ANK2 (ankyrin 2): involved in, IGI with UniProtKB:Q8C8R3 (occurs in cardiac muscle cell) PMID:17178715; IMP (has input KCNJ11; causally upstream of positive regulation of potassium ion import across plasma membrane) PMID:19805355; ISS (occurs in cardiac muscle cell); ISS; 3 more
- EHD2 (EH domain containing 2): involved in, ISS; IBA; IEA
- CACNB3 (calcium voltage-gated channel auxiliary subunit beta 3): involved in, ISS PMID:25527503
- TSPAN15 (tetraspanin 15): involved in, IMP (has input ADAM10) PMID:23091066
- CDH1 (cadherin 1): involved in, IDA PMID:17620337; IMP (has input PKP3) PMID:20859650
- TNFRSF1A (TNF receptor superfamily member 1A): involved in, IMP (occurs in microvascular endothelial cell; causally upstream of regulation of establishment of endothelial barrier; has input CLDN5; has input IKBKB; has input ROCK1) PMID:25816133
- TSPAN5 (tetraspanin 5): involved in, IMP (has input ADAM10) PMID:23091066
- EHD3 (EH domain containing 3): acts upstream of or within, IGI with UniProtKB:Q8C8R3 PMID:20489164 | involved in, IBA
- PIGW (phosphatidylinositol glycan anchor biosynthesis class W): involved in, IMP PMID:24367057
- ROCK2 (Rho associated coiled-coil containing protein kinase 2): involved in, IGI with ROCK1 (occurs in microvascular endothelial cell; causally upstream of regulation of establishment of endothelial barrier; has input CLDN5; results in development of bicellular tight junction) PMID:25816133; IMP (occurs in microvascular endothelial cell; causally upstream of regulation of establishment of endothelial barrier; has input CLDN5; has input IKBKB; results in development of bicellular tight junction) PMID:25816133; IEA
- PKP3 (plakophilin 3): involved in, IMP (has input DSG2; has input DSP; has input PKP2) PMID:20859650
- JUP (junction plakoglobin): involved in, IMP (has input PKP3) PMID:20859650
- HSP90B1 (heat shock protein 90 beta family member 1): involved in, IDA PMID:23572575
- ZDHHC23 (zDHHC palmitoyltransferase 23): involved in, IMP PMID:22399288; IBA
- SPTBN1 (spectrin beta, non-erythrocytic 1): involved in, IMP (has input CDH1) PMID:17620337; IBA; IEA
- TNF (tumor necrosis factor): involved in, IDA (occurs in microvascular endothelial cell; causally upstream of regulation of establishment of endothelial barrier; has input CLDN5; has input TNFRSF1A; has input IKBKB) PMID:25816133
- PACS1 (phosphofurin acidic cluster sorting protein 1): involved in, IMP (has input PKD2) PMID:15692563; IBA
- RAP1A (RAP1A, member of RAS oncogene family): involved in, IDA PMID:17916086
- CRB3 (crumbs cell polarity complex component 3): involved in, IDA PMID:17332497
- FLNA (filamin A): involved in, IDA (has input KCNN2) PMID:24951510
- EZR (ezrin): involved in, IMP (has input ABCC2; occurs in intestinal epithelial cell; occurs in apical plasma membrane) PMID:17825285; IMP (occurs in T cell; occurs in plasma membrane raft; has input PRKAR1A) PMID:17911601
- RAB13 (RAB13, member RAS oncogene family): involved in, IMP PMID:15096524
- ZDHHC22 (zDHHC palmitoyltransferase 22): involved in, IMP PMID:22399288
- PLEKHF1 (pleckstrin homology and FYVE domain containing 1): involved in, IMP PMID:22115783
- CD81 (CD81 molecule): involved in, IDA PMID:14676841; IMP PMID:20237408; IDA PMID:27881302
- LRP6 (LDL receptor related protein 6): involved in, IPI with LRRK2 (has input LRRK2) PMID:22899650
- ZDHHC4 (zDHHC palmitoyltransferase 4): involved in, IDA PMID:26535572; IDA PMID:30605677
- ARF6 (ARF GTPase 6): involved in, IDA PMID:37461827
- MRAP (melanocortin 2 receptor accessory protein): involved in, IDA (regulates transport of MC2R; part of positive regulation of adenylate cyclase-activating G protein-coupled receptor signaling pathway) PMID:19329486; IBA
- ACTN2 (actinin alpha 2): involved in, IMP (has input KCNN2) PMID:19815520; IMP (has input SCN5A; causally upstream of voltage-gated sodium channel activity) PMID:19943616; IEA
- SCN3B (sodium voltage-gated channel beta subunit 3): involved in, IMP PMID:20042427
- EPHA2 (EPH receptor A2): involved in, IMP (occurs in epidermal cell; has end location tight junction; has input AFDN; occurs in epidermal cell; has end location tight junction) PMID:27815408
- SESN2 (sestrin 2): acts upstream of or within, IMP (has input AKT1) PMID:31915252
- WDR59 (WD repeat domain 59): acts upstream of or within, IMP (has input AKT1) PMID:31915252
- IKBKB (inhibitor of nuclear factor kappa B kinase subunit beta): involved in, IMP (occurs in microvascular endothelial cell; causally upstream of regulation of establishment of endothelial barrier; has input CLDN5; has input ROCK1; results in development of bicellular tight junction) PMID:25816133
- PACS2 (phosphofurin acidic cluster sorting protein 2): involved in, IMP (has input PKD2) PMID:15692563; IBA
- RAB34 (RAB34, member RAS oncogene family): involved in, IDA PMID:17881736
- GAS6 (growth arrest specific 6): involved in, IDA PMID:16359517
- ZDHHC8 (zDHHC palmitoyltransferase 8): involved in, IDA PMID:26535572
- RDX (radixin): involved in, IMP (has input ABCC2; occurs in intestinal epithelial cell) PMID:17825285
- ATP1B3 (ATPase Na+/K+ transporting subunit beta 3): involved in, IDA (has input ATP1A1) PMID:18522992
- GPR158 (G protein-coupled receptor 158): involved in, IDA (has input RGS7) PMID:31189666
- PPIL2 (peptidylprolyl isomerase like 2): involved in, IMP PMID:15946952
- DLG1 (discs large MAGUK scaffold protein 1): involved in, IMP PMID:17332497; TAS PMID:21164104
- ZFYVE27 (zinc finger FYVE-type containing 27): involved in, IEA; ISS; IBA
- ANK3 (ankyrin 3): involved in, IMP (has input SPTBN1; occurs in bronchial epithelial cell) PMID:14757759; IMP (has input CDH1) PMID:17620337; IGI with UniProtKB:O70511 (has input SCN5A) PMID:18180363; IMP (has input CNGB1) PMID:19299621; 3 more
- TMEM150A (transmembrane protein 150A): involved in, IDA PMID:25608530; IBA
- MYO1F (myosin IF): involved in, IDA (part of antiviral innate immune response; part of positive regulation of cGAS/STING signaling pathway) PMID:39694035
- PACSIN1 (protein kinase C and casein kinase substrate in neurons 1): involved in, ISS (has input UniProtKB:D3ZUI5)
- RAB11A (RAB11A, member RAS oncogene family): involved in, IDA PMID:17082457
- EFR3B (EFR3 homolog B): involved in, IDA PMID:23229899; IBA
- DUOXA1 (dual oxidase maturation factor 1): involved in, IDA PMID:39126279
- TESC (tescalcin): involved in, IDA PMID:18321853; IBA
- ZDHHC3 (zDHHC palmitoyltransferase 3): involved in, IMP PMID:19001095; IDA PMID:22240897; IDA PMID:26535572; IBA
- CAV3 (caveolin 3): involved in, ISS (occurs in cell of skeletal muscle)
- ITGB1BP1 (integrin subunit beta 1 binding protein 1): involved in, IDA PMID:17916086
- FGF13 (fibroblast growth factor 13): involved in, ISS; IEA; ISS (occurs in regular ventricular cardiac myocyte; has input SCN5A; has end location sarcolemma) PMID:21817159
- NKD2 (NKD inhibitor of Wnt signaling pathway 2): involved in, IMP (has input TGFA) PMID:17553928
- TMEM88 (transmembrane protein 88): involved in, IGI with UniProtKB:P51142 (has input DVL1) PMID:21044957
- TSPAN33 (tetraspanin 33): involved in, IDA (has input ADAM10) PMID:23091066; IBA; IEA
- PTCH1 (patched 1): involved in, IDA (has input SMO) PMID:11278759
- FLOT2 (flotillin 2): involved in, IMP (has input BACE1) PMID:24612608; IBA
- F11R (F11 receptor): involved in, IMP (occurs in intestinal epithelial cell; has input RAP2C; occurs in bicellular tight junction) PMID:23885123
- S100A10 (S100 calcium binding protein A10): involved in, IDA (has input KCNK3) PMID:12198146
- SCP2 (sterol carrier protein 2): involved in, IDA PMID:12641450
- TTC7B (tetratricopeptide repeat domain 7B): involved in, IDA PMID:23229899; IDA PMID:26571211; IBA
- TMED2 (transmembrane p24 trafficking protein 2): involved in, IDA PMID:20361938
- EFR3A (EFR3 homolog A): involved in, IMP PMID:23229899; IBA
- ZDHHC5 (zDHHC palmitoyltransferase 5): involved in, IDA PMID:31649195; IDA PMID:34293401; IDA PMID:35066577
- EPB41L3 (erythrocyte membrane protein band 4.1 like 3): involved in, ISS (has input UniProtKB:Q62261; occurs in neuron)
- ABCA12 (ATP binding cassette subfamily A member 12): involved in, IDA (has input ABCA1) PMID:23931754; IMP (has input UniProtKB:P41233) PMID:23931754
- GAK (cyclin G associated kinase): involved in, IMP (has input clathrin complex) PMID:16155256
- SLMAP (sarcolemma associated protein): involved in, IMP (has input SCN5A) PMID:23064965
- CACNB2 (calcium voltage-gated channel auxiliary subunit beta 2): involved in, ISS PMID:25533460
- RAMP3 (receptor activity modifying protein 3): involved in, IDA (has input CALCRL) PMID:10882736; IBA
- RAMP2 (receptor activity modifying protein 2): involved in, IDA (has input CALCRL) PMID:10882736; IBA

Genes annotated directly: involved in, IBA (15):
- EHD1 (EH domain containing 1)
- PRPH2 (peripherin 2)
- PRAM1 (PML-RARA regulated adaptor molecule 1)
- NHERF2 (NHERF family PDZ scaffold protein 2)
- WDR72 (WD repeat domain 72)
- C2CD5 (C2 calcium dependent domain containing 5)
- PRKCZ (protein kinase C zeta)
- FYB2 (FYN binding protein 2)
- PDZK1 (PDZ domain containing 1)
- FYB1 (FYN binding protein 1)
- PRKCI (protein kinase C iota)
- NHERF4 (NHERF family PDZ scaffold protein 4)
- EHD4 (EH domain containing 4)
- PDZK1P1 (PDZ domain containing 1 pseudogene 1)
- HYCC2 (hyccin PI4KA lipid kinase complex subunit 2)

Genes annotated directly: involved in, IEA (7):
- AP3B1 (adaptor related protein complex 3 subunit beta 1)
- BAG4 (BAG cochaperone 4)
- BLOC1S6 (biogenesis of lysosomal organelles complex 1 subunit 6)
- EXOC5 (exocyst complex component 5)
- MESD (mesoderm development LRP chaperone)
- PALM (paralemmin)
- PRKG2 (protein kinase cGMP-dependent 2)

Genes annotated directly: involved in, ISS (8):
- MYO5A (myosin VA)
- KCNIP4 (potassium voltage-gated channel interacting protein 4)
- DPP6 (dipeptidyl peptidase like 6)
- DENND4C (DENN domain containing 4C)
- DPP10 (dipeptidyl peptidase like 10)
- GPR179 (G protein-coupled receptor 179)
- KCNB2 (potassium voltage-gated channel subfamily B member 2)
- MAP7 (microtubule associated protein 7)

Genes annotated directly: involved in, ISS; IEA (10):
- KCNIP3 (potassium voltage-gated channel interacting protein 3)
- RAB10 (RAB10, member RAS oncogene family)
- FCHO2 (FCH and mu domain containing endocytic adaptor 2)
- RAB8A (RAB8A, member RAS oncogene family)
- ZDHHC2 (zDHHC palmitoyltransferase 2)
- TRARG1 (trafficking regulator of GLUT4 (SLC2A4) 1 (gene/pseudogene))
- EMP2 (epithelial membrane protein 2)
- KCNB1 (potassium voltage-gated channel subfamily B member 1)
- INPP5K (inositol polyphosphate-5-phosphatase K)
- P2RY1 (purinergic receptor P2Y1)

Further genes annotated to more specific terms (39):
- SYS1 (SYS1 golgi trafficking protein)
- PREPL (prolyl endopeptidase like)
- GGA2 (golgi associated, gamma adaptin ear containing, ARF binding protein 2)
- KRT18 (keratin 18)
- PHAF1 (phagophore assembly factor 1)
- GGA3 (golgi associated, gamma adaptin ear containing, ARF binding protein 3)
- OPTN (optineurin)
- VAMP2 (vesicle associated membrane protein 2)
- GOLPH3 (golgi phosphoprotein 3)
- MACF1 (microtubule actin crosslinking factor 1)
- LRRC7 (leucine rich repeat containing 7)
- SNAP23 (synaptosome associated protein 23)
- GOLPH3L (golgi phosphoprotein 3 like)
- SORL1 (sortilin related receptor 1)
- GOLGA7 (golgin A7)
- RAB7A (RAB7A, member RAS oncogene family)
- VAMP5 (vesicle associated membrane protein 5)
- GRIP2 (glutamate receptor interacting protein 2)
- RAB11FIP3 (RAB11 family interacting protein 3)
- VPS35 (VPS35 retromer complex component)
- GOLGA4 (golgin A4)
- RAB26 (RAB26, member RAS oncogene family)
- BBS2 (Bardet-Biedl syndrome 2)
- VAMP7 (vesicle associated membrane protein 7)
- RAB31 (RAB31, member RAS oncogene family)
- SCRIB (scribble planar cell polarity protein)
- NSG1 (neuronal vesicle trafficking associated 1)
- NSF (N-ethylmaleimide sensitive factor, vesicle fusing ATPase)
- RILPL1 (Rab interacting lysosomal protein like 1)
- AMN (amnion associated transmembrane protein)
- ATP6AP1 (ATPase H+ transporting accessory protein 1)
- GGA1 (golgi associated, gamma adaptin ear containing, ARF binding protein 1)
- RILPL2 (Rab interacting lysosomal protein like 2)
- KIF13A (kinesin family member 13A)
- CCDC88A (coiled-coil and HOOK domain protein 88A)
- BLZF1 (basic leucine zipper nuclear factor 1)
- ARFRP1 (ARF related protein 1)
- GRIP1 (glutamate receptor interacting protein 1)
- BBS1 (Bardet-Biedl syndrome 1)
